Gene list: tesk1
Organism: Homo sapiens
Source: Harmonizome dataset GeneRIF Biological Term Annotations
Set type: biological term
Association: gene-biological term associations from literature-supported statements describing functions of genes
Measurement: association by literature curation
testis-specific kinase 1. This gene product is a serine/threonine protein kinase that contains an N-terminal protein kinase domain and a C-terminal proline-rich domain. Its protein kinase domain is most closely related to those of the LIM motif-containing protein kinases (LIMKs). The encoded protein can phosphorylate myelin basic protein and histone in vitro. The testicular germ cell-specific expression and developmental pattern of expression of the mouse gene suggests that this gene plays an important role at and after the meiotic phase of spermatogenesis. [provided by RefSeq, Jul 2008] (NCBI Entrez Gene Database, 7016)

Genes (5):
SPRED1, TESK1, PARVA, MAPK1, SPRY4
